# BAICALEIN

Organism: Homo sapiens
Source: Harmonizome dataset DGIdb Drug Targets 2026
Set type: drug
Association: protein-drug associations by data aggregation and curation
Measurement: association by data aggregation

A trihydroxyflavone with the hydroxy groups at positions C-5, -6 and -7. (Chemical Entities of Biological Interest Ontology, CHEBI_2979)

Genes (25):
HIF1AN, MGAM, EGLN1, GPR35, L3MBTL1, ALOX15, NR3C1, BLM, THRB, RECQL, POLH, APEX1, FEN1, HPGD, POLK, KDM4E, ALDH1A1, HSD17B10, CYP2C9, MAPT, TP53, CYP2C19, CYP1A2, CYP2D6, CYP3A4

Link: https://dgidb.org/results?searchType=drug&searchTerms=BAICALEIN
